Gene set: MP:0001240 abnormal epidermis stratum corneum morphology
Species: Mus musculus
Database: Enrichr library MGI Mammalian Phenotype 2017
Set type: genes associated with a phenotype

Genes (45):
Elovl3 Tmem79 Casp14 Klf4 Slc9a1 Raf1 Cyp26b1 Loricrin Pbk Spink5 Tmprss13 Ppara Acer1 Dsc1 Hr Prss8 Elovl4 B4galt1 Chuk Ptges3 St14 Fgfr2 Sfn Bcl11b Flg
Sharpin Cdsn Lbr Relb Sgpp1 Ppard Grhl3 Slc27a4 Rarg Krt10 Rxra Egfr Gja1 Krt14 Trpv3 Krt2 Cst6 Alox12b Nfkbia Crh
